Organism: Drosophila melanogaster
Source: Gene Ontology annotations
Aspect: cellular component
Evidence codes: IBA biological aspect of ancestor; IDA direct assay; IEA electronic annotation; ISS sequence or structural similarity

Genes annotated directly (29):
- Cep135 (Centrosomal protein 135kDa): is active in, IDA PMID:37317646 | located in, IDA PMID:19321663; IDA PMID:30013109; IDA (part of FBbt:00004954) PMID:40492112
- CG14995 (uncharacterized protein): located in, IEA
- Plp (Pericentrin-like protein): located in, IDA PMID:30013109; IDA PMID:34660584; IDA PMID:39255847
- kat-60L1 (katanin p60-like 1): located in, IDA PMID:33263729
- CG6191 (uncharacterized protein): is active in, IDA PMID:37317646
- CG10068 (uncharacterized protein): is active in, IDA PMID:37317646
- CG15208 (uncharacterized protein): located in, IEA
- Alms1b (Alstrom syndrome 1b): colocalizes with, IDA PMID:32965218
- CG10137 (uncharacterized protein): is active in, IDA PMID:37317646
- CG1113 (uncharacterized protein): located in, IDA PMID:39255847
- cnn (centrosomin): located in, IDA PMID:33263729
- Fam92 (Fam92): is active in, IBA | located in, IDA PMID:31821146
- Sas-6 (Spindle assembly abnormal 6): located in, IDA PMID:30013109
- CG4681 (uncharacterized protein): is active in, IDA PMID:37317646
- IFT57 (Intraflagellar transport 57): located in, ISS
- ana1 (anastral spindle 1): located in, IDA PMID:19293139; IDA PMID:30013109; IDA PMID:34660584; IDA PMID:39255847
- Hyls1 (Hyls1 centriolar and ciliogenesis associated): located in, IDA PMID:32509774
- CG6664 (uncharacterized protein): is active in, IDA PMID:37317646
- asl (asterless): located in, IDA PMID:17935995; IDA PMID:34660584
- Cep290 (Centrosomal protein 290kDa): located in, IDA PMID:33370260
- ana2 (anastral spindle 2): located in, IDA PMID:30013109
- CG7886 (uncharacterized protein): is active in, IBA | located in, ISS
- unc (uncoordinated): is active in, IDA PMID:36669498 | located in, IDA PMID:15226257; IDA PMID:22508513; IDA PMID:22898783; IDA PMID:24105264; 1 more
- Cby (Chibby): located in, IDA PMID:22508513; IDA (part of sensory neuron) PMID:22508513
- dila (dilatory): located in, IDA PMID:27646273
- ana3 (anastral spindle 3): is active in, IBA | located in, IDA PMID:19948479; IEA
- Erk7 (Extracellularly regulated kinase 7): is active in, IDA PMID:37317646 | located in, IEA
- CG42699 (uncharacterized protein): is active in, IDA PMID:38442096
- DZIP1 (DZIP1): is active in, IBA | located in, IDA PMID:31821146; IDA PMID:33370260

Genes annotated directly: is active in, IBA (38):
- TTLL6B (Tubulin tyrosine ligase-like 6B)
- TTLL5 (Tubulin tyrosine ligase-like 5)
- twy (twitchy)
- IFT20 (Intraflagellar transport 20)
- TTLL1B (Tubulin tyrosine ligase-like 1B)
- CG3769 (uncharacterized protein)
- CG4712 (uncharacterized protein)
- CG13693 (uncharacterized protein)
- BBS5 (Bardet-Biedl syndrome 5)
- rempA (reduced mechanoreceptor potential A)
- IFT54 (Intraflagellar transport 54)
- CG16896 (uncharacterized protein)
- Rilpl (Rab interacting lysosomal protein like)
- Ttc26 (Tetratricopeptide repeat domain 26)
- CG4970 (uncharacterized protein)
- Sdb (SAXO downstream of blistered)
- TTLL4A (Tubulin tyrosine ligase-like 4A)
- nompB (no mechanoreceptor potential B)
- CG31019 (uncharacterized protein)
- Poc1 (Proteome of centrioles 1)
- CG7131 (uncharacterized protein)
- TTLL4B (Tubulin tyrosine ligase-like 4B)
- CG13436 (uncharacterized protein)
- TTLL6A (Tubulin tyrosine ligase-like 6A)
- CG7218 (uncharacterized protein)
- Gas8 (Growth arrest specific protein 8)
- CCDC151 (Coiled-coil domain containing protein 151)
- Bug22
- CG17122 (uncharacterized protein)
- BBS4 (Bardet-Biedl syndrome 4)
- Grip71 (Grip71)
- CG3062 (uncharacterized protein)
- Oseg2 (Outer segment 2)
- CG5614 (uncharacterized protein)
- TTLL1A (Tubulin tyrosine ligase-like 1A)
- CG4714 (uncharacterized protein)
- CG17118 (uncharacterized protein)
- BBS8 (Bardet-Biedl syndrome 8)

GO term: ciliary basal body
A membrane-tethered, short cylindrical array of microtubules and associated proteins found at the base of a eukaryotic cilium (also called flagellum) that is similar in structure to a centriole and derives from it. The cilium basal body is the site of assembly and remodeling of the cilium and serves as a nucleation site for axoneme growth. As well as anchoring the cilium, it is thought to provide a selective gateway regulating the entry of ciliary proteins and vesicles by intraflagellar transport.
Identifier: GO:0036064
Synonyms: cilial basal body; cilium basal body; kinetosome; microtubule basal body
Parent terms: is a microtubule organizing center; part of cilium
